Organism: Homo sapiens
Source: Enrichr library Jensen DISEASES
Set type: genes associated with a disease
Resource: http://diseases.jensenlab.org/

Genes (30):
AFP BRK1 CA2 CD34 CHGA CUL2 ELOB ELOC ENO2 FGF2 G3V173 HBA1 HIF1A KDR LINC00575 MEN1 NF1 NKX2-1 PROM1 RET SDHB SDHD SLC2A1 SMUG1 SYP
TMEM150C TP53 VEGFA VHL WT1

Gene set: Hemangioma
